# synovitis

Organism: Homo sapiens
Source: Alliance of Genome Resources disease annotations
Evidence codes: IAGP association of genotype and phenotype

A connective tissue disease that results in inflammation located in synovial membrane that lines a synovial joint which causes pain and swelling.

Associated genes (1):
- HLA-B (major histocompatibility complex, class I, B): implicated, IAGP PMID:12889998

Further genes annotated to more specific terms (2):
NOD2 PRG4

Identifier: DOID:2703
Synonyms: synovial hypertrophies; Synovial Hypertrophy; Synovial Thickening; synovitides
Parent terms: is a arthropathy; is a connective tissue disease
Child terms with annotated genes: Blau syndrome (1); camptodactyly-arthropathy-coxa vara-pericarditis syndrome (1)
